Therapeutic Target Database, patented-recorded target

Drugs by highest clinical status
Patented: Aryl piperazine derivative 16 (agonist); Aryl piperazine derivative 14 (agonist); Aryl piperazine derivative 15 (agonist)
Terminated: RU 24969 (agonist); Befiperide (modulator); FCE-25876 (modulator); SRSS-023 (agonist)
Investigative: Cyanopindolol (antagonist)

Class: GPCR rhodopsin
Synonyms: Serotonin receptor 1; 5-hydroxytryptamine receptor 1; 5-HT1 receptor
Target: 5-HT 1 receptor (5HT1R)
